Organism: Homo sapiens
Source: ChEA3 tissue library, innate immunity
Content: genes co-expressed with the factor in samples of this tissue

Co-expressed genes (300):
NUBPL, ZNF37BP, ZNF431, ZNF426, CEP43, ZNF347, ZNF70, PUS7L, ZBTB8A, SLFN12L, LCLAT1, ZNF280D, ZNF519, SRD5A1, EFHC1, EFCAB12, RP11-111M22.2, HYKK, CCDC122, FGF13, FBXO15, ZNF788P, ZNF273, ELF2, RP11-307A17.2,
CYP3A5, MCF2L2, GPALPP1, TRMT9B, ARHGAP28, ZNF714, ZNF493, ZNF568, PATJ, USP8, KIR3DX1, RPAP2, PXMP4, UGGT2, TMEM182, CDKL5, ZNF765, FAM228B, SERPINA10, CACNA1A, SLC25A16, RASEF, TSPAN10, ZDHHC15, NOPCHAP1,
PTCHD1, GDAP2, GSTO2, ZNF891, PKD1L2, ZNF471, ASB3, ZNF713, MBD5, PIAS2, CYB5R5, AP002962.1, TTLL5, SPIRE2, SEPTIN7P2, C4orf36, TRAPPC3L, CCDC169, TBC1D32, KPNA5, KLRD1, IYD, SAMD12, RP11-749H20.3, ATP10B,
GNRHR2, ODF2L, NUGGC, ZNF66, UNC80, GADL1, ZSCAN30, MIPOL1, TFAP4, TMEM212, CFAP69, RNFT2, RP3-449O17.1, SLCO1A2, CFAP54, FSIP2, MMS22L, ASPA, PPP5D1P, HTN1, DZANK1, ZNF766, ANKRD30B, GLB1L3, POTEC,
ADAMTSL3, SULT1B1, ADAM32, ZNF26, ZNF100, WDPCP, EFCAB6, DEFA11P, ZNF562, METTL6, ZBTB8B, SLC9A4, ZNF665, WTIP, AFG2A, SPINK9, ZNF442, SENP7, PRDM5, MORN3, TOGARAM2, GRAMD4P3, TBCK, HTN3, TMEM45A,
CFAP107, EML6, NPAP1, MYCBPAP, DMAC2L, CNOT7, FRK, PGM5P2, TRIM73, ZNF440, MIGA1, LINC02898, ORC4, ERVW-1, CACNB4, ZNF490, ZNF268, FBXL2, ZNF8, WDR31, ZNF829, ZNF43, ASTN2, MTRFR, CFAP68,
TSLIG3C, SACK1F, GPLD1, SPTLC3, TNRC6B, TBC1D8B, NPFFR1, CHST6, ZNF383, ZNF724, GTF2IRD2, GYG2P1, VPS13B, ANKRD36BP2, POLN, ZNF430, FBXL17, DIS3L, KIF6, CRLF3, FAM221A, NOS1, HELB, ZNF780A, SLC35A3,
NXNL2, TMEM213, ZNF844, TNR, RUFY2, TRAPPC2, PLPP2, APOOL, RP11-463M14.1, DNAL1, SENP5, CCDC30, FAM241A, MRPS17P1, ELAPOR1, STPG1, ZNF121, MGAT4C, RP11-424E7.5, ZNF708, Z97634.3, CA5A, MYO15A, SMAD2, ATG12,
CA5B, ANKS4B, KCNV1, MYLK3, FAM153CP, ZNF264, RIMS2, SPATS2, DNAH2, LRRC74B, GABPB2, C2orf81, KCNE4, CFAP221, RP5-994D16.11, OR7D2, SLC35D4, ALG14, SLC60A2, ZNF595, ZNF527, RP11-101E5.2, THUMPD1, YIPF4, PRSS27,
ZNF321P, ADGRF1, RP11-124L9.2, GCNT3, FBXL20, GOLGA2P5, GANC, FBXL18, RPL34P29, GHR, TIGD1, ACACB, CFAP74, EFCAB5, RP5-837O21.8, OR4C7P, TCF23, CYP46A1, EFCAB3, MDM4, HNRNPA1P54, EPPIN, TPD52L1, REXO1L1P, ZNF791,
CSMD3, IPO5P1, GALR1, NANOG, ZNF254, CCDC125, ALG9, USP33, RAD52, ZNF429, ZNF793, OLA1P3, C4BPB, ABCA9, FUT1, TPH1, PGBD4, RHD, SPATA6L, OPHN1, CNNM2, CTD-2554C21.2, EYS, RP11-536P16.8, DBT,
NEDD4, HSD17B2, ZNF585B, RGS9, ZNF486, ERCC4, OPRD1, UNC13C, TEX9, HERC2P8, PDE4C, DIS3, ZNF506, RP11-566K19.12, AC000367.1, CFAP92, HERC2P5, MGA, EFCAB11, DCAF16, ZNF850, PDE11A, FAM227A, PTEN, FOXL2NB

Transcription factor: ZNF675 (zinc finger protein 675)
